Organism: Rattus norvegicus
Source: Rat Genome Database disease ontology annotations
Evidence codes: ISO sequence orthology

Genes annotated directly (2):
- Ppp2r3c (protein phosphatase 2, regulatory subunit B'', gamma): ISO from OMIM
- Slc35a2 (solute carrier family 35 member A2): ISO from ClinVar PMID:25741868

Disease: Myoectodermal Gonadal Dysgenesis Syndrome
GDRM is characterized by 46,XY complete gonadal dysgenesis in association with extragonadal anomalies, including low birth weight, typical facial gestalt, rod and cone dystrophy, sensorineural hearing loss, omphalocele, anal atresia, renal agenesis, skeletal abnormalities, dry and scaly skin, severe myopathy, and neuromotor delay. GDRM is caused by homozygous mutation in the PPP2R3C gene on chromosome 14q13. (OMIM)
Identifier: DOID:9002447
Synonyms: AGONADISM, 46,XY, WITH MENTAL RETARDATION, SHORT STATURE, RETARDED BONE AGE, AND MULTIPLE EXTRAGENITAL MALFORMATIONS; Agonadism mental retardation delayed bone age; BKGK; Brosnan-Kennerknecht-Guran-Koc Syndrome; GDRM; Gonadal Dysgenesis, Dysmorphic Facies, Retinal Dystrophy and Myopathy
Parent terms: is a bone disease; is a 46,XY complete gonadal dysgenesis; is a syndrome; is a myopathy; is a fundus dystrophy; is a Facies; is a Multiple Abnormalities
